Organism: Homo sapiens
Source: Harmonizome dataset DISEASES Text-mining Gene-Disease Association Evidence Scores
Set type: disease
Association: gene-disease associations from automated text-mining of biomedical literature
Measurement: association by text-mining

Genes (91):
COMMD9, DCTN6, RPS15A, MSRB3, RALGAPA1, ST6GALNAC1, RNMT, CHRFAM7A, RPL32, UAP1, LAMA4, SLC2A8, CMIP, SKAP2, MX2, DNAJC15, NAV1, SLC27A4, PDE7B, ANP32A, CIRBP, SLC2A12, CSNK2B, ROBO2, UCKL1,
UCK1, CD79A, TANK, IFI27, RAB25, MX1, QKI, UCK2, SLC27A1, DDX1, VGF, NDUFA5, RAB3D, SATB1, GRIA4, IFNA1, ROBO1, PROP1, FGR, AKAP13, CCL4L2, SEPTIN5, STK16, CCL4L1, STAB2,
COL4A1, GRIA2, ALB, DMBT1, TSPO, APBB1, PNPLA2, PLA2G6, IL23A, ACKR1, TOX, RNASEH2A, RIGI, C1R, RDX, EPB41, GCLC, NRG1, SGCA, MYO7A, ITGA2, CD4, GSR, MYLK, MSN,
LPO, ILK, ZCCHC7, TES, HLA-E, PI3, GOT1, AVPR2, COX5A, GOT2, IFNB1, ETV6, EZR, TIA1, ANGPT1, CCL4

Gene list: newcastle disease
A viral infectious disease that results_in infection in birds and humans, has_material_basis_in Newcastle disease virus, which is transmitted_by contact with feces and urine of an infected bird, or transmitted_by fomites. The infection has_symptom conjunctivitis, has_symptom headache, and has_symptom lacrimation in humans, and has_symptom gasping, has_symptom coughing, has_symptom twisting of head and neck, has_symptom circling, has_symptom complete paralysis, has_symptom watery diarrhea, and has_symptom reduced egg production in birds. (Human Disease Ontology, DOID_2929)
